# NDST3

Organism: Homo sapiens
Source: Harmonizome dataset Pathway Commons Protein-Protein Interactions
Set type: interacting protein
Association: protein-protein associations from low-throughput or high-throughput protein-protein interaction data
Measurement: association by data aggregation

N-deacetylase/N-sulfotransferase (heparan glucosaminyl) 3. This gene encodes a member of the heparan sulfate/heparin GlcNAc N-deacetylase/ N-sulfotransferase family. The encoded enzyme is a type II transmembrane protein that resides in the Golgi apparatus. This monomeric bifunctional enzyme catalyzes the N-deacetylation and N-sulfation of N-acetylglucosamine residues in heparan sulfate and heparin, which are the initial chemical modifications required for the biosynthesis of the functional oligosaccharide sequences that define the specific ligand binding activities of heparan sulfate and heparin. [provided by RefSeq, Nov 2008] (NCBI Entrez Gene Database, 9348)

Genes (12):
- GPC4 (glypican 4)
- GPC1 (glypican 1)
- GPC3 (glypican 3)
- AGRN (agrin)
- HSPG2 (heparan sulfate proteoglycan 2)
- GPC2 (glypican 2)
- SDC2 (syndecan 2)
- GPC6 (glypican 6)
- SDC4 (syndecan 4)
- GPC5 (glypican 5)
- SDC3 (syndecan 3)
- SDC1 (syndecan 1)

Link: http://www.ncbi.nlm.nih.gov/gene/9348
